Organism: Homo sapiens
Source: Alliance of Genome Resources disease annotations
Evidence codes: IAGP association of genotype and phenotype

Associated genes (1):
- ACTA1 (actin alpha 1, skeletal muscle): implicated, IAGP

Disease: congenital myopathy 2B
A congenital myopathy that is characterized by severe hypotonia with lack of spontaneous movements and respiratory insufficiency, usually leading to death in infancy or early childhood and that has material basis in homozygous or compound heterozygous mutation in the ACTA1 gene on chromosome 1q42.
Identifier: DOID:0081339
Synonyms: autosomal recessive congenital myopathy 2B; CMYO2B; CMYP2B; congenital myopathy 2B, severe infantile, autosomal recessive
Parent terms: is a autosomal recessive disease; is a congenital myopathy
